Relations of Homo sapiens H3C2 in MSigDB transcription factor motif sets, through Pathway Commons

H3C2 has its expression controlled by POU2F1.